Exc L3 THEMIS ENPEP - Brain
Homo sapiens, Enrichr library HuBMAP ASCTplusB augmented 2022

Set type: marker genes of a cell type
Resource: https://hubmapconsortium.github.io/ccf-asct-reporter/

Genes (104):
- VPS13D (vacuolar protein sorting 13 homolog D)
- SESTD1 (SEC14 and spectrin domain containing 1)
- EXOC6B (exocyst complex component 6B)
- MACF1 (microtubule actin crosslinking factor 1)
- MYLK (myosin light chain kinase)
- MPDZ (multiple PDZ domain crumbs cell polarity complex component)
- CEMIP (cell migration inducing hyaluronidase 1)
- PRICKLE2 (prickle planar cell polarity protein 2)
- KIAA1755 (KIAA1755)
- SPTBN1 (spectrin beta, non-erythrocytic 1)
- BBS9 (Bardet-Biedl syndrome 9)
- DYNC2H1 (dynein cytoplasmic 2 heavy chain 1)
- TTLL11 (tubulin tyrosine ligase like 11)
- SH3PXD2A (SH3 and PX domains 2A)
- RALGAPA1 (Ral GTPase activating protein catalytic subunit alpha 1)
- ZNF407 (zinc finger protein 407)
- IL1R1 (interleukin 1 receptor type 1)
- CH17-472G23.4
- DMXL1 (Dmx like 1)
- NEK11 (NIMA related kinase 11)
- GAB1 (GRB2 associated binding protein 1)
- UBR3 (ubiquitin protein ligase E3 component n-recognin 3)
- DCN (decorin)
- ECM2 (extracellular matrix protein 2)
- BRAF (B-Raf proto-oncogene, serine/threonine kinase)
- PDGFRB (platelet derived growth factor receptor beta)
- DMD (dystrophin)
- ZNF189 (zinc finger protein 189)
- AKAP19 (A-kinase anchoring protein 19)
- SGCD (sarcoglycan delta)
- TNS1 (tensin 1)
- PCDHB12 (protocadherin beta 12)
- ATXN1 (ataxin 1)
- THBS4 (thrombospondin 4)
- PCDHB7 (protocadherin beta 7)
- HIVEP2 (HIVEP zinc finger 2)
- ATG2B (autophagy related 2B)
- FBN1 (fibrillin 1)
- DAAM2 (dishevelled associated activator of morphogenesis 2)
- SASH1 (SAM and SH3 domain containing 1)
- CFH (complement factor H)
- PCDHGA7 (protocadherin gamma subfamily A, 7)
- CACNA2D1 (calcium voltage-gated channel auxiliary subunit alpha2delta 1)
- VSTM4 (V-set and transmembrane domain containing 4)
- LAMA2 (laminin subunit alpha 2)
- MEGF10 (multiple EGF like domains 10)
- FRY (FRY microtubule binding protein)
- ITGA1 (integrin subunit alpha 1)
- PCDHGA4 (protocadherin gamma subfamily A, 4)
- PDE7B (phosphodiesterase 7B)
- DOCK9 (dedicator of cytokinesis 9)
- DOP1A (DOP1 leucine zipper like protein A)
- MYO9A (myosin IXA)
- COL16A1 (collagen type XVI alpha 1 chain)
- HIVEP1 (HIVEP zinc finger 1)
- CKMT2 (creatine kinase, mitochondrial 2)
- CGNL1 (cingulin like 1)
- C1S (complement C1s)
- PREX2 (phosphatidylinositol-3,4,5-trisphosphate dependent Rac exchange factor 2)
- HERC1 (HECT and RLD domain containing E3 ubiquitin protein ligase family member 1)
- BLTP1 (bridge-like lipid transfer protein family member 1)
- COL5A3 (collagen type V alpha 3 chain)
- PCDHB15 (protocadherin beta 15)
- LOC105376081 (uncharacterized LOC105376081)
- EDNRA (endothelin receptor type A)
- FAP (fibroblast activation protein alpha)
- TULP4 (TUB like protein 4)
- PCDHGA9 (protocadherin gamma subfamily A, 9)
- TGFB3 (transforming growth factor beta 3)
- LCA5 (lebercilin LCA5)
- PRKD1 (protein kinase D1)
- GPR75 (G protein-coupled receptor 75)
- CDH11 (cadherin 11)
- DST (dystonin)
- PCDHGA3 (protocadherin gamma subfamily A, 3)
- TNFAIP6 (TNF alpha induced protein 6)
- WDFY3 (WD repeat and FYVE domain containing 3)
- KIF13A (kinesin family member 13A)
- STARD13 (StAR related lipid transfer domain containing 13)
- PDE4DIP (phosphodiesterase 4D interacting protein)
- DLC1 (DLC1 Rho GTPase activating protein)
- PDGFRA (platelet derived growth factor receptor alpha)
- SHROOM4 (shroom family member 4)
- CDC42BPA (CDC42 binding protein kinase alpha)
- MAGI2 (membrane associated guanylate kinase, WW and PDZ domain containing 2)
- HECW2 (HECT, C2 and WW domain containing E3 ubiquitin protein ligase 2)
- PRRX1 (paired related homeobox 1)
- SYNE1 (spectrin repeat containing nuclear envelope protein 1)
- PDE5A (phosphodiesterase 5A)
- PTPRK (protein tyrosine phosphatase receptor type K)
- TEK (TEK receptor tyrosine kinase)
- KIF1B (kinesin family member 1B)
- JCAD (junctional cadherin 5 associated)
- ARMC2 (armadillo repeat containing 2)
- PPP1R12B (protein phosphatase 1 regulatory subunit 12B)
- RFX8 (regulatory factor X8)
- PAMR1 (peptidase domain containing associated with muscle regeneration 1)
- MDN1 (midasin AAA ATPase 1)
- SECISBP2L (SECIS binding protein 2 like)
- SNED1 (sushi, nidogen and EGF like domains 1)
- COL21A1 (collagen type XXI alpha 1 chain)
- DDR2 (discoidin domain receptor tyrosine kinase 2)
- PCDHGA2 (protocadherin gamma subfamily A, 2)
- LOC101928964
